Epithelial cell, Retina
Homo sapiens, CellMarker 2.0

Cell Ontology: CL:0000066
Papers: Identification of cell surface markers and establishment of monolayer differentiation to retinal pigment epithelial cells. Nature communications 2020 (PMID 32231223)
Tissue: Retina
Condition: normal

Marker genes (4):
- BEST-1: experiment (PMID 32231223)
- MITF (melanocyte inducing transcription factor): experiment (PMID 32231223)
- TYR (tyrosinase): experiment (PMID 32231223)
- RPE65 (retinoid isomerohydrolase RPE65): experiment (PMID 32231223)
